ADGRL3 (Homo sapiens): relations recorded in MSigDB transcription factor motif sets

ADGRL3 has its expression controlled by BPTF; FOXO4; LEF1; MAZ; MYOD1; REPIN1; SREBF1; TCF12; TFAP2A; TFAP2C; TFAP4.